Organism: Homo sapiens
Source: miEAA, miRWalk GO mature

microRNAs (22):
hsa-let-7a-5p, hsa-let-7b-5p, hsa-let-7e-5p, hsa-miR-125b-5p, hsa-miR-145-5p, hsa-miR-149-5p, hsa-miR-186-5p, hsa-miR-192-5p, hsa-miR-21-5p, hsa-miR-215-5p, hsa-miR-222-3p, hsa-miR-26b-5p, hsa-miR-29b-3p, hsa-miR-320a-3p, hsa-miR-326, hsa-miR-335-5p, hsa-miR-375-3p, hsa-miR-7-5p, hsa-miR-744-5p, hsa-miR-9-5p, hsa-miR-92b-3p, hsa-miR-98-5p

microRNA set: GO0016254 preassembly of gpi anchor in er membrane
